regulation of striated muscle contraction
Homo sapiens, Harmonizome dataset GO Biological Process Annotations 2023

Any process that modulates the frequency, rate or extent of striated muscle contraction. (Gene Ontology, GO_0006942)

Link: http://amigo.geneontology.org/amigo/term/GO_0006942
Set type: biological process
Association: gene-biological process associations from curated gene annotations
Measurement: association by literature curation

Genes (30):
- CALM3 (calmodulin 3)
- C12orf57 (chromosome 12 open reading frame 57)
- SMAD7 (SMAD family member 7)
- NKX2-5 (NK2 homeobox 5)
- MYL2 (myosin light chain 2)
- HCN4 (hyperpolarization activated cyclic nucleotide gated potassium channel 4)
- GRK2 (G protein-coupled receptor kinase 2)
- SLC8A3 (solute carrier family 8 member A3)
- MYBPC3 (myosin binding protein C3)
- RNF207 (ring finger protein 207)
- ASB3 (ankyrin repeat and SOCS box containing 3)
- CAV3 (caveolin 3)
- MYL3 (myosin light chain 3)
- CALM2 (calmodulin 2)
- SCN10A (sodium voltage-gated channel alpha subunit 10)
- TNNI3K (TNNI3 interacting kinase)
- DMD (dystrophin)
- PRKACA (protein kinase cAMP-activated catalytic subunit alpha)
- ANK2 (ankyrin 2)
- GJA5 (gap junction protein alpha 5)
- RYR2 (ryanodine receptor 2)
- TNNT3 (troponin T3, fast skeletal type)
- ATP1A2 (ATPase Na+/K+ transporting subunit alpha 2)
- MYBPH (myosin binding protein H)
- P2RX4 (purinergic receptor P2X 4)
- CALM1 (calmodulin 1)
- SRI (sorcin)
- TNNI1 (troponin I1, slow skeletal type)
- NOS1 (nitric oxide synthase 1)
- BMP10 (bone morphogenetic protein 10)
